Organism: Caenorhabditis elegans
Source: Gene Ontology annotations
Aspect: molecular function
Evidence codes: IBA biological aspect of ancestor

Genes annotated directly: enables, IBA (10):
npr-24, H09F14.1, npr-18, F36D4.4, npr-17, npr-28, npr-23, F16C3.1, npr-26, npr-16

Further genes annotated to more specific terms (2):
feh-1, itm-2

GO term: peptide binding
Binding to a peptide, an organic compound comprising two or more amino acids linked by peptide bonds.
Identifier: GO:0042277
Parent terms: is a binding
Child terms with annotated genes: amyloid-beta binding (2)
